Organism: Arabidopsis thaliana
Source: AGRIS AtRegNet

Confirmed direct targets, PMID 25533953 (2):
PHV, PHB

Transcription factor: SOL1 (AT3G22760)
